Organism: Homo sapiens
Source: Human Phenotype Ontology gene annotations

Genes with this phenotype in their diseases (44):
- GDF5 (growth differentiation factor 5): fibular hypoplasia and complex brachydactyly (OMIM:228900, frequent); Brachydactyly type C (ORPHA:93384, frequent)
- FBN1 (fibrillin 1): Weill-Marchesani syndrome 2, dominant (OMIM:608328, 1/1)
- PORCN (porcupine O-acyltransferase): focal dermal hypoplasia (OMIM:305600)
- BMPR1B (bone morphogenetic protein receptor type 1B): Brachydactyly type C (ORPHA:93384, frequent)
- PDE4D (phosphodiesterase 4D): Acrodysostosis (ORPHA:950, very frequent); PDE4D haploinsufficiency syndrome (ORPHA:439822, very frequent); acrodysostosis 2 with or without hormone resistance (OMIM:614613, 4/4)
- ARID2 (AT-rich interaction domain 2): Coffin-Siris syndrome 6 (OMIM:617808, 1/2)
- NPR2 (natriuretic peptide receptor 2): acromesomelic dysplasia 1, Maroteaux type (OMIM:602875)
- PIK3CD (phosphatidylinositol-4,5-bisphosphate 3-kinase catalytic subunit delta): Roifman-Chitayat Syndrome (OMIM:613328)
- SLC26A2 (solute carrier family 26 member 2): Multiple epiphyseal dysplasia type 4 (ORPHA:93307, occasional)
- RBPJ (recombination signal binding protein for immunoglobulin kappa J region): Adams-Oliver syndrome 3 (OMIM:614814, 1/6)
- ALDH3A2 (aldehyde dehydrogenase 3 family member A2): Sjögren-Larsson syndrome (ORPHA:816, very rare)
- PRKAR1A (protein kinase cAMP-dependent type I regulatory subunit alpha): Acrodysostosis (ORPHA:950, very frequent); Acrodysostosis 1 with or without hormone resistance (OMIM:101800, 5/5)
- SALL1 (spalt like transcription factor 1): Townes-Brocks syndrome 1 (OMIM:107480)
- TRPS1 (transcriptional repressor GATA binding 1): trichorhinophalangeal syndrome type I (OMIM:190350); trichorhinophalangeal syndrome, type III (OMIM:190351); Trichorhinophalangeal syndrome type 1 (ORPHA:77258, very frequent)
- VPS13B (vacuolar protein sorting 13 homolog B): Cohen syndrome (OMIM:216550)
- PRKG2 (protein kinase cGMP-dependent 2): acromesomelic dysplasia 4 (OMIM:619636, 1/1)
- GNAS (GNAS complex locus): pseudopseudohypoparathyroidism (OMIM:612463); pseudohypoparathyroidism type 1C (OMIM:612462); Pseudohypoparathyroidism type 1A (ORPHA:79443, frequent); 3 more
- COG4 (component of oligomeric golgi complex 4): microcephalic osteodysplastic dysplasia, Saul-Wilson type (OMIM:618150, 13/13)
- KNSTRN (kinetochore localized astrin (SPAG5) binding protein): Roifman-Chitayat Syndrome (OMIM:613328)
- B3GLCT (beta 3-glucosyltransferase): Peters plus syndrome (OMIM:261540)
- EBF3 (EBF transcription factor 3): Distal deletion 10q syndrome (ORPHA:96148, occasional)
- FIG4 (FIG4 phosphoinositide 5-phosphatase): Yunis-Varon syndrome (OMIM:216340, 1/2)
- SRY (sex determining region Y): 45,X/46,XY mixed gonadal dysgenesis (ORPHA:1772, occasional)
- FLNA (filamin A): otopalatodigital syndrome type 2 (OMIM:304120); Frontometaphyseal dysplasia (ORPHA:1826, frequent)
- FGFR2 (fibroblast growth factor receptor 2): Jackson-Weiss syndrome (ORPHA:1540, very frequent)
- FGFR1 (fibroblast growth factor receptor 1): osteoglophonic dysplasia (OMIM:166250)
- CHSY1 (chondroitin sulfate synthase 1): temtamy preaxial brachydactyly syndrome (OMIM:605282)
- DYM (dymeclin): Dyggve-Melchior-Clausen disease (OMIM:223800, 2/2)
- MAP3K7 (mitogen-activated protein kinase kinase kinase 7): frontometaphyseal dysplasia 2 (OMIM:617137); Frontometaphyseal dysplasia (ORPHA:1826, frequent)
- IFT52 (intraflagellar transport 52): short-rib thoracic dysplasia 16 with or without polydactyly (OMIM:617102, 1/1)
- FLNB (filamin B): atelosteogenesis type I (OMIM:108720); Larsen syndrome (OMIM:150250)
- COL2A1 (collagen type II alpha 1 chain): spondyloperipheral dysplasia (OMIM:271700); spondyloepiphyseal dysplasia with metatarsal shortening (OMIM:609162, 5/5); Spondyloperipheral dysplasia-short ulna syndrome (ORPHA:1856, occasional)
- SMARCA2 (SWI/SNF related BAF chromatin remodeling complex subunit ATPase 2): intellectual disability-sparse hair-brachydactyly syndrome (OMIM:601358, 16/32)
- TCF4 (transcription factor 4): Pitt-Hopkins syndrome (ORPHA:2896, very frequent)
- CANT1 (calcium activated nucleotidase 1): Desbuquois dysplasia 1 (OMIM:251450)
- PRMT7 (protein arginine methyltransferase 7): short stature-brachydactyly-obesity-global developmental delay syndrome (OMIM:617157, 6/6)
- RAB33B (RAB33B, member RAS oncogene family): Smith-McCort dysplasia 2 (OMIM:615222, 1/1)
- SIL1 (SIL1 nucleotide exchange factor): Marinesco-Sjogren syndrome (OMIM:248800)
- POC1A (POC1 centriolar protein A): short stature-onychodysplasia-facial dysmorphism-hypotrichosis syndrome (OMIM:614813)
- HOXD13 (homeobox D13): Brachydactyly type E (ORPHA:93387, occasional); syndactyly type 5 (OMIM:186300); brachydactyly type E1 (OMIM:113300)
- IFT140 (intraflagellar transport 140): short-rib thoracic dysplasia 9 with or without polydactyly (OMIM:266920, 1/1)
- TRPV4 (transient receptor potential cation channel subfamily V member 4): Spondylometaphyseal dysplasia, Kozlowski type (ORPHA:93314, frequent)
- KCNJ2 (potassium inwardly rectifying channel subfamily J member 2): Andersen-Tawil syndrome (OMIM:170390)
- PTHLH (parathyroid hormone like hormone): brachydactyly type E2 (OMIM:613382); Brachydactyly type E (ORPHA:93387, occasional)

Further genes annotated to more specific terms (21):
- CDC42BPB (CDC42 binding protein kinase beta)
- DCHS1 (dachsous cadherin-related 1)
- EP300 (EP300 lysine acetyltransferase)
- ERI1 (exoribonuclease 1)
- EZH2 (enhancer of zeste 2 polycomb repressive complex 2 subunit)
- FAT4 (FAT atypical cadherin 4)
- HDAC4 (histone deacetylase 4)
- HEPHL1 (hephaestin like 1)
- HINT1 (histidine triad nucleotide binding protein 1)
- HOXA13 (homeobox A13)
- IQCE (IQ motif containing E)
- ITPR1 (inositol 1,4,5-trisphosphate receptor type 1)
- LZTFL1 (leucine zipper transcription factor like 1)
- PEX7 (peroxisomal biogenesis factor 7)
- PHYH (phytanoyl-CoA 2-hydroxylase)
- PIGS (phosphatidylinositol glycan anchor biosynthesis class S)
- RIPK4 (receptor interacting serine/threonine kinase 4)
- RSPRY1 (ring finger and SPRY domain containing 1)
- TOP2B (DNA topoisomerase II beta)
- VPS35L (VPS35 endosomal protein sorting factor like)
- ZNF407 (zinc finger protein 407)

Phenotype: Short metatarsal
Diminished length of a metatarsal bone, with resultant proximal displacement of the associated toe.
Identifier: HP:0010743
Synonyms: Hypoplasia of the metatarsal bones; Hypoplastic metatarsals; Short long bone of foot; Short metatarsal bone; Short metatarsals; Shortened metatarsals
Parent terms: is a Aplasia/Hypoplasia of metatarsal bones; is a Short long bone
Child terms with annotated genes: Short third metatarsal (1); Short fourth metatarsal (16); Short fifth metatarsal (8); Short first metatarsal (6)
